Structure: molar dental lamina
Species: Mus musculus
Database: Alliance of Genome Resources curated wild-type expression
Identifier: EMAPA:32879
Parent terms: is a dental lamina; part of molar epithelium
Child terms with annotated genes: lower jaw molar dental lamina (36); upper jaw molar dental lamina (2)
Aspect: anatomical structure

Genes expressed here (18):
- Arnt (aryl hydrocarbon receptor nuclear translocator): (TS21, immunohistochemistry) PMID:12068950
- Becn1 (beclin 1, autophagy related): (TS26, immunohistochemistry) PMID:23793984
- Bmp7 (bone morphogenetic protein 7): (TS21, RNA in situ) PMID:10633853
- Capn1 (calpain 1): (TS26, immunohistochemistry) PMID:19683220; (TS22, immunohistochemistry) PMID:19683220; 1 more
- Capn2 (calpain 2): (TS24, immunohistochemistry) PMID:19683220; (TS26, immunohistochemistry) PMID:19683220; 1 more
- Cast (calpastatin): (TS26, immunohistochemistry) PMID:19683220; (TS22, immunohistochemistry) PMID:19683220; 1 more
- Cdh1 (cadherin 1): (TS25, immunohistochemistry) PMID:8619966; (TS27, immunohistochemistry) PMID:8619966; 1 more
- Crabp1 (cellular retinoic acid binding protein I): (TS21, RNA in situ) PMID:7575229
- Evc2 (EvC ciliary complex subunit 2): (TS22, RNA in situ) PMID:23239958
- Hmga2 (high mobility group AT-hook 2): (TS21, immunohistochemistry) PMID:30654938
- Irf6 (interferon regulatory factor 6): (TS22, RNA in situ) PMID:23239958; (TS24, RNA in situ) PMID:23239958
- Map2k1 (mitogen-activated protein kinase kinase 1): (TS22, RNA in situ) PMID:23239958; (TS24, RNA in situ) PMID:23239958
- Nfkbia (nuclear factor of kappa light polypeptide gene enhancer in B cells inhibitor, alpha): (TS24, RNA in situ) PMID:23239958; (TS22, RNA in situ) PMID:23239958
- Perp (PERP, TP53 apoptosis effector): (TS21, RNA in situ) PMID:24865245
- Pitx2 (paired-like homeodomain transcription factor 2): (TS21, immunohistochemistry) PMID:10822271; (TS26, RNA in situ) PMID:9541211
- Rarb (retinoic acid receptor, beta): (TS22, RNA in situ) PMID:1966045
- Rarg (retinoic acid receptor, gamma): (TS22, RNA in situ) PMID:1966045
- Rogdi (rogdi homolog): (TS24, RNA in situ) PMID:38172607; (TS22, RNA in situ) PMID:38172607

Further genes annotated to more specific terms (36):
Ntn4 Sox2 Ntn1 Nid2 Col4a2 Col4a1 Dusp6 Lama2 Vwc2 Nid1 Lama5 Npnt Tjp1 Lamb2 Gas1 Lamc2 Lama3 Fras1 Lamc3 Lamb1 Egfl6 Hspg2 Frem1 Col4a5 Papln
Col4a6 Vwa1 Smoc2 Rell2 Lamc1 Eda Agrn Smoc1 Col18a1 Lamb3 Tjp2
